Organism: Homo sapiens
Source: MSigDB 2026.2.Hs, GO molecular function

Members (260):
SLC6A17, SLC25A11, MFSD1, SLC9A5, SLC18B1, SLC25A30, SLC34A3, SLC4A8, SLC9C2, SLC5A6, SLC9A6, SLC16A1, SLC26A6, CLCN4, SLC5A10, CTNS, SLC6A1, CLCN3, SLC12A9, SLC12A4, SLC2A10, MFSD2A, SLCO1B7, ADAMTS8, SLC16A2,
SLC6A7, SLC17A4, SLC17A9, SLC45A3, SLC6A5, SLC10A1, SLC39A10, SPNS1, SLC5A2, SLCO2A1, SLC6A12, SLC47A2, SLC24A1, SLC35D2, SLC28A2, SLC26A8, SLC25A20, SLC38A4, SLC60A2, SLC5A8, SLC17A8, SLC4A2, SLC5A12, SLC25A15, SLC25A18,
SLC15A1, SLC17A7, SLC16A12, SLC46A2, SLC35D1, SLC25A10, SLC24A4, SLC4A11, SLC18A2, SLC2A4, SLC38A5, SLC17A2, SLC45A1, SLC25A29, SLC9B1, SLC6A4, SLC25A26, SLC10A6, SLC1A2, SLC6A16, SLC26A3, SLC6A13, SLC4A1, SLC30A8, SLC15A4,
SLC35D4, SLC12A6, SLC15A2, SLC22A11, SLC10A2, SLC26A1, SLC4A3, SLC5A3, SLC8A1, SLC6A14, SLC25A22, SLC46A1, SLCO2B1, SLC12A2, UCP2, SLCO1A2, SLC13A5, CLCN6, SLC45A4, SLCO1B1, SLC9A7, SLC25A14, SLC30A10, MFSD12, SLC6A15,
SLC1A1, SLC10A5, SLC18A3, SLC39A5, TMEM65, SLC34A2, SLC39A8, SLC20A2, SLC13A3, SLC1A7, SLC24A5, SLC25A3, SLCO4C1, SLC25A42, SLC29A1, SLC5A5, SLC22A4, SLC6A3, SLC4A4, SLC25A5, XPR1, SLC39A6, SLC35A1, SLC1A5, SLC38A7,
SLC22A6, SLC9C1, SLC12A3, SLC12A5, SLC26A11, SLC7A11, SLC39A14, SLC6A11, SLC23A2, SLC16A7, SLCO1C1, SLCO6A1, SLC6A9, SLC1A3, SLC5A1, SLC32A1, SLCO1B3-SLCO1B7, SLC6A6, SLC7A5, SLC30A2, SLC16A3, SLC35D3, SLC9B2, SLC10A3, SLC25A24,
SLC36A3, SLC28A3, SLC22A9, SLC9D1, SLC25A6, SLCO4A1, SLC12A1, SLC8B1, SLC8A3, SLC34A1, SLC38A2, SLC24A2, SLC35E2B, SLC22A1, SLC17A6, SLC23A1, MFSD2B, SLC35B1, SLCO1B3, SLC9A8, SLC6A19, SLC2A13, SLC26A9, SLC6A8, SLC25A4,
SLC35E1, SLC24A3, SLC13A2, SLC6A18, SLC13A4, SLC4A10, SLC9A4, SLC35E3, SLC7A6, SLC19A1, LETM1, SLC8A2, SLC41A3, SLC47A1, SLC17A1, SLC36A1, SLC35C1, SLC9A9, SLC2A9, SLC25A12, SLC35E2A, GHITM, CLCN5, SLC9A3, SLC20A1,
SLC25A41, SLCO3A1, SLC37A4, SLC25A25, SLC5A7, SLC26A5, SLC4A9, SLC41A1, SLC17A3, SLC6A20, SLC9A1, SLC25A1, SLC36A2, SLC1A6, SLC15A3, MCU, SLC22A7, SLC25A31, SLC37A1, SLC9A2, SLC26A2, SLC26A7, SLC11A1, SLC5A9, CHP1,
SLC6A2, SLC25A23, ANKH, SLC38A3, SLC28A1, SLC5A11, SLC22A8, SLC16A10, SLC9B1P1, SLC11A2, SLC35H1, SLC30A1, SLC26A4, SLC12A7, SLC39A4, SLCO5A1, SLC7A9, SLC45A2, SLC4A5, SLC1A4, SLC39A12, CDH17, CLCN7, SLC37A2, SLC7A8,
SLC13A1, SLC30A9, SLC18A1, SLC25A13, SLC38A1, SLC30A5, SLC35E4, SLC4A7, SLC17A5, SLC12A8

Gene set: GOMF_SECONDARY_ACTIVE_TRANSMEMBRANE_TRANSPORTER_ACTIVITY
secondary active transmembrane transporter activity
Exact source: GO:0015291
